Cleft face
Homo sapiens, DisGeNET, all sources

UMLS: C0685787
Class: Congenital Abnormality

Score 0.1 to 0.3 (15):
SPECC1L, EVC, TCOF1, ALX1, POLR1C, COLEC10, POLR1D, RIPK4, DYNC2I1, WDR35, IFT80, DYNC2H1, FRAS1, DYNC2I2, EVC2

Score below 0.1, mostly text-mined (8):
IRF6, SERPINA6, NUCLEOLIN, SUMO1, ZIC2, TP63, CHD7, TPH2
